Disease: Sjogren-Larsson syndrome
Species: Rattus norvegicus
Database: Alliance of Genome Resources disease annotations
Description: A syndrome that is characterized by ichthyosis, mental retardation, spastic paraparesis, macular dystrophy, and leukoencephalopathy, and has material basis in autosomal recessive inheritance of homozygous or compound heterozygous mutation in the aldehyde dehydrogenase 3 family member A2 (ALDH3A2) gene, which encodes fatty aldehyde dehydrogenase, on chromosome 17p11.
Identifier: DOID:14501
Synonyms: ALDH3A2-RELATED CONDITION; ALDH3A2-RELATED DISORDERS; congenital icthyosis, mental retardation, spasticity syndrome; FALDH deficiency; fatty acid alcohol oxidoreductase deficiency; Fatty Alcohol:NAD+ Oxidoreductase Deficiency
Parent terms: is a autosomal recessive disease; is a ichthyosis; is a syndrome; is a Genetic Skin Diseases; is a lipid storage disease
Evidence codes: IEA electronic annotation

Associated genes (8):
- Acsl3 (acyl-CoA synthetase long-chain family member 3): implicated via orthology, IEA based on FAA1 (Sce), FAA4 (Sce)
- Acsl4 (acyl-CoA synthetase long-chain family member 4): implicated via orthology, IEA based on FAA1 (Sce), FAA4 (Sce)
- Aldh3a1 (aldehyde dehydrogenase 3 family, member A1): implicated via orthology, IEA based on HFD1 (Sce), alh-4 (Cel)
- Aldh3a2 (aldehyde dehydrogenase 3 family, member A2): implicated via orthology, IEA based on ALDH3A2 (Hsa), HFD1 (Sce), alh-4 (Cel)
- Aldh3b1 (aldehyde dehydrogenase 3 family, member B1): implicated via orthology, IEA based on HFD1 (Sce)
- Aldh3b2 (aldehyde dehydrogenase 3 family, member B2): implicated via orthology, IEA based on HFD1 (Sce)
- Aldh3b2l1 (aldehyde dehydrogenase 3 family, member B2 like 1): implicated via orthology, IEA based on HFD1 (Sce)
- Aldh3b3 (aldehyde dehydrogenase 3 family, member B3): implicated via orthology, IEA based on HFD1 (Sce)
